# Arachnoid Cyst

Organism: Homo sapiens
Source: Enrichr library GeDiPNet 2023
Set type: genes associated with a disease
Resource: http://gedipnet.bicnirrh.res.in/

Genes (19):
ACO2, ARID2, DNAJC19, FGFR1, FGFR2, GPSM2, HDAC8, KIF7, NEK1, NOTCH3, OFD1, PHIP, POLR3H, PUS3, RTTN, SACS, SHANK3, SON, TICRR
